# Methyltransferase type 11

Organism: Homo sapiens
Source: Enrichr library InterPro Domains 2019
Set type: genes whose proteins contain a domain or belong to a family
Resource: https://www.ebi.ac.uk/interpro/

Genes (9):
ALKBH8, EEF1AKMT4, CIAPIN1, TMT1A, NDUFAF5, TRMT9B, TMT1B, BUD23, METTL13
